Organism: Arabidopsis thaliana
Source: Gene Ontology annotations
Aspect: molecular function
Evidence codes: IEA electronic annotation; TAS traceable author statement

Genes annotated directly (2):
- FUC1 (alpha-L-fucosidase 1): enables, IEA
- PYK10 (Glycosyl hydrolase superfamily protein): enables, TAS PMID:15919674

Further genes annotated to more specific terms (2):
FUC95A, FXG1

GO term: fucosidase activity
Catalysis of the hydrolysis of fucosyl compounds, substances containing a group derived from a cyclic form of fucose or a fucose derivative.
Identifier: GO:0015928
Parent terms: is a hydrolase activity, hydrolyzing O-glycosyl compounds
Child terms with annotated genes: alpha-L-fucosidase activity (3)
